biofilm
Homo sapiens, Harmonizome dataset GeneRIF Biological Term Annotations

A thin usually resistant layer of microorganisms (as bacteria) that form on and coat various surfaces (as of water pipes and catheters). (BRENDA Tissue and Enzyme Source Ontology, BTO_0002690)

Set type: biological term
Association: gene-biological term associations from literature-supported statements describing functions of genes
Measurement: association by literature curation

Genes (18):
- BPIFA1 (BPI fold containing family A member 1)
- CFTR (CF transmembrane conductance regulator)
- FN1 (fibronectin 1)
- IL10 (interleukin 10)
- IL1B (interleukin 1 beta)
- LTF (lactotransferrin)
- LYZ (lysozyme)
- MAPK14 (mitogen-activated protein kinase 14)
- MUC5B (mucin 5B, oligomeric mucus/gel-forming)
- NLRP3 (NLR family pyrin domain containing 3)
- PI3 (peptidase inhibitor 3)
- PPBP (pro-platelet basic protein)
- SFTPD (surfactant protein D)
- SLPI (secretory leukocyte peptidase inhibitor)
- TGFB1 (transforming growth factor beta 1)
- TLR2 (toll like receptor 2)
- TNFRSF11B (TNF receptor superfamily member 11b)
- TNFSF11 (TNF superfamily member 11)
